heme oxygenase (decyclizing) activity (GO:0004392)
Rattus norvegicus, miEAA, GO Annotations indirect mature

microRNAs (5):
- rno-let-7a-5p
- rno-let-7d-5p
- rno-let-7e-5p
- rno-miR-29b-1-5p
- rno-miR-494-3p
